Organism: Homo sapiens
Source: GTRD 20.06 (part 4 of 4)
Method: at least one ChIP-seq meta-cluster of the factor in the promoter, -1000 to +100 bp from the transcription start site

Bound genes, continued:
RESF1 REST RETREG2 RETREG3 REV1 REV3L REX1BD REXO1 REXO2 REXO4 REXO5 RF02164 RFC1 RFC2 RFC3 RFC4 RFC5 RFESD RFFL RFK RFNG RFT1 RFWD3 RFX1 RFX2
RFX3 RFX7 RFXANK RFXAP RGCC RGL1 RGL2 RGMB RGMB-AS1 RGP1 RGS10 RGS12 RGS14 RGS19 RGS2 RGS20 RGS3 RGS5 RGS9 RGS9BP RHBDD1 RHBDD2 RHBDD3 RHBDF1 RHBDF2
RHBDL1 RHCE RHEB RHEBL1 RHOA RHOBTB2 RHOBTB3 RHOC RHOF RHOG RHOJ RHOQ RHOT1 RHOT2 RHOV RHPN1 RHPN1-AS1 RHPN2 RIBC1 RIBC2 RIC1 RIC8A RIC8B RIF1 RILP
RILPL1 RIMKLA RIMKLB RIMOC1 RIN1 RING1 RINT1 RIOK1 RIOX1 RIPK1 RIPK2 RIPOR1 RIPOR3-AS1 RLIG1 RLIM RMC1 RMDN1 RMDN3 RMI1 RMI2 RMND1 RMND5B RMP24 RMRP RN7SK
RN7SKP114 RN7SKP175 RN7SKP190 RN7SKP192 RN7SKP235 RN7SKP276 RN7SL1 RN7SL160P RN7SL299P RN7SL30P RN7SL346P RN7SL385P RN7SL446P RN7SL521P RN7SL525P RN7SL832P RNA5SP146 RNA5SP152 RNA5SP155 RNA5SP21 RNA5SP242 RNA5SP243 RNA5SP283 RNA5SP351 RNASE4
RNASEH1 RNASEH1-DT RNASEH2A RNASEH2B RNASEH2C RNASEK RNASEK-C17orf49 RNASET2 RND1 RND2 RND3 RNF103 RNF103-CHMP3 RNF114 RNF115 RNF121 RNF123 RNF126 RNF13 RNF130 RNF135 RNF138 RNF139 RNF139-DT RNF14
RNF141 RNF144A RNF145 RNF150 RNF157 RNF157-AS1 RNF166 RNF167 RNF168 RNF170 RNF181 RNF182 RNF185 RNF187 RNF19A RNF19B RNF2 RNF20 RNF207 RNF213 RNF213-AS1 RNF214 RNF215 RNF216P1 RNF220
RNF227 RNF24 RNF26 RNF31 RNF32 RNF32-DT RNF34 RNF38 RNF4 RNF40 RNF41 RNF44 RNF5 RNF7 RNF8 RNFT1 RNFT1-DT RNGTT RNH1 RNMT RNPC3 RNPC3-DT RNPEP RNPS1 RNU1-38P
RNU12 RNU2-17P RNU2-37P RNU2-4P RNU4-41P RNU4ATAC RNU5B-1 RNU5D-1 RNU5E-6P RNU5F-1 RNU6-1 RNU6-1116P RNU6-1231P RNU6-293P RNU6-409P RNU6-411P RNU6-444P RNU6-517P RNU6-681P RNU6-8 RNU6-821P RNU6-883P RNU6-9 RNU6-921P RNU6-92P
RNU6ATAC RNU7-27P RNVU1-2 RNVU1-27 RNVU1-28 RNVU1-2A RNY1 RO60 ROBO1 ROBO2 ROBO3 ROCK1P1 ROCK2 ROGDI ROM1 ROMO1 ROPN1L ROR1 ROR1-AS1 ROR2 RORA-AS1 RP9 RP9P RPA1 RPA2
RPA3 RPAIN RPAP1 RPAP2 RPAP3 RPE RPF1 RPF2 RPGR RPH3AL RPIA RPL10A RPL11 RPL12 RPL13A RPL13P5 RPL14 RPL15 RPL17 RPL17-C18orf32 RPL18 RPL18A RPL19 RPL21 RPL21P18
RPL21P25 RPL22 RPL22L1 RPL23A RPL23AP21 RPL23AP55 RPL23AP82 RPL26 RPL27 RPL28 RPL29 RPL3 RPL30 RPL30P9 RPL31 RPL32 RPL32P3 RPL35 RPL35A RPL35P5 RPL36 RPL36A RPL36A-HNRNPH2 RPL36AL RPL37
RPL38 RPL39 RPL39L RPL4 RPL5 RPL5P11 RPL6 RPL7 RPL7A RPL8 RPL9 RPL9P14 RPLP0 RPLP1 RPLP2 RPN1 RPN2 RPP14 RPP21 RPP40 RPPH1 RPRD1A RPRD1B RPRD2 RPRM
RPRML RPS10 RPS10-NUDT3 RPS11 RPS12 RPS13 RPS14 RPS15 RPS15A RPS16 RPS17 RPS18 RPS19 RPS19BP1 RPS2 RPS20 RPS20P25 RPS20P9 RPS21 RPS21-DT RPS23 RPS24 RPS25 RPS26 RPS27A
RPS27AP4 RPS29 RPS3 RPS3A RPS4X RPS4XP16 RPS6KA1 RPS6KA2 RPS6KA2-IT1 RPS6KA3 RPS6KA4 RPS6KA5 RPS6KB1 RPS6KB2 RPS6KC1 RPS7 RPS8 RPS9 RPSA RPSAP31 RPSAP52 RPTOR RPUSD1 RPUSD2 RPUSD3
RPUSD4 RRAD RRAGA RRAGC RRAGC-DT RRAS RRAS2 RRBP1 RRM1 RRM2 RRM2B RRN3 RRN3P1 RRP1 RRP12 RRP15 RRP1B RRP36 RRP7A RRP7BP RRP8 RRP9 RRS1 RRS1-DT RSAD1
RSAD2 RSBN1 RSBN1L RSF1 RSPH1 RSPH1-DT RSPH14 RSPH3 RSPRY1 RSRC2 RSRP1 RSU1 RTCA RTCB RTEL1 RTEL1-TNFRSF6B RTF1 RTF2 RTKN2 RTL10 RTL5 RTN3 RTN4 RTN4IP1 RTN4R
RTN4RL2 RTRAF RTTN RUBCN RUFY1 RUFY2 RUMY1 RUMY2 RUNDC1 RUNDC3B RUNX1T1 RUSC1 RUSC1-AS1 RUSC2 RUVBL1 RUVBL1-AS1 RUVBL2 RWDD1 RWDD2B RWDD3 RWDD3-DT RXRB RXYLT1 RYK RYR3
S100A10 S100A11 S100A2 S100A4 S100PBP SAAL1 SAC3D1 SACK1A SACK1D SACK1G SACM1L SACS SAE1 SAFB SAFB2 SALL1 SALL2 SAMD10 SAMD11 SAMD13 SAMD15 SAMD3 SAMD4A SAMD4B SAMD5
SAMD8 SAMHD1 SAMM50 SAMTOR SANBR SAP130 SAP18 SAP30 SAP30-DT SAP30BP SAP30L SAP30L-AS1 SAPCD2 SAR1A SAR1B SARAF SARNP SARS2 SART1 SART3 SASH1 SASS6 SAT1 SAT1-DT SAT2
SATB2 SAV1 SAXO1 SAXO2 SAXO5 SAXO6 SAYSD1 SBDS SBDSP1 SBF1 SBF2 SBF2-AS1 SBK1 SBNO1 SBNO1-AS1 SBNO2 SC5D SCAANT1 SCAF1 SCAF11 SCAF4 SCAF8 SCAI SCAMP2 SCAMP4
SCAMP5 SCAP SCAPER SCARA3 SCARB1 SCARB2 SCARNA13 SCARNA17 SCARNA2 SCAT2 SCD SCDAL SCFD2 SCG3 SCHIP1 SCLT1 SCLY SCMH1 SCMH1-DT SCML1 SCN1B SCN4B SCN5A SCN8A SCN9A
SCNN1G SCO1 SCO2 SCOC SCRIB SCRN2 SCRT1 SCTR-AS1 SCYL2 SCYL3 SDAD1P1 SDC1 SDC2 SDC3 SDC4 SDCBP SDCBP2 SDCCAG8 SDF2 SDF2L1 SDF4 SDHA SDHAF1 SDHAF2 SDHAF3
SDHAF4 SDHAP1 SDHAP2 SDHAP4 SDHB SDHC SDHD SDK1 SDK2 SDR39U1 SDSL SEC11A SEC11C SEC13 SEC14L1 SEC16A SEC22A SEC22B SEC22C SEC23A SEC23IP SEC24A SEC24B SEC24B-AS1 SEC24D
SEC31A SEC61A1 SEC61A2 SEC61B SEC61G SEC61G-DT SEC62 SEC63 SECISBP2 SEH1L SEL1L SELENOF SELENOH SELENOI SELENOK SELENOOLP SELENOS SELENOW SEM1 SEMA3A SEMA3B SEMA3E SEMA3G SEMA4B SEMA4F
SEMA4G SEMA5A SEMA5B SEMA6A SEMA6C SEMA7A SENP1 SENP2 SENP3 SENP5 SENP7 SENP8 SEPSECS SEPTIN1 SEPTIN10 SEPTIN11 SEPTIN2 SEPTIN4 SEPTIN4-AS1 SEPTIN5 SEPTIN7P13 SEPTIN7P2 SEPTIN7P9 SEPTIN8 SEPTIN9
SERAC1 SERBP1 SERGEF SERHL2 SERINC2 SERP1 SERPINB1 SERPINB6 SERPINB9 SERPINE2 SERPINI1 SERTAD2 SERTAD3 SERTAD3-AS1 SESN1 SESN3 SESTD1 SET SETD1A SETD2 SETD3 SETD4 SETD5 SETD6 SETD9
SETDB1 SETMAR SETX SEZ6 SEZ6L2 SF1 SF3A1 SF3A2 SF3A3 SF3B2 SF3B3 SF3B4 SF3B5 SF3B6 SFI1 SFMBT1 SFPQ SFR1 SFSWAP SFT2D2 SFT2D3 SFXN1 SFXN2 SFXN3 SFXN4
SFXN5 SGCZ SGF29 SGK1 SGK3 SGMS1 SGO1 SGO2 SGPL1 SGPP1 SGSH SGSM1 SGSM2 SGSM3 SGTA SGTB SH2B1 SH2D2A SH2D3C SH2D5 SH2D6 SH2D7 SH3BGR SH3BP1 SH3BP2
SH3BP4 SH3GL1 SH3GL3 SH3GLB1 SH3RF1 SH3RF2 SH3RF3 SH3TC1 SH3YL1 SHANK2 SHARPIN SHBG SHC1 SHC4 SHCBP1 SHF SHISA3 SHLD1 SHLD2 SHLD3 SHMT1 SHMT2 SHOC2 SHPK SHPRH
SHQ1 SHROOM1 SIAH1 SIAH2 SIGMAR1 SIK2 SIK3 SIKE1 SIL1 SIM1 SIMC1 SIN3A SIN3B SINHCAF SIPA1 SIPA1L1 SIRAL1 SIRAL2 SIRT1 SIRT2 SIRT3 SIRT5 SIVA1 SIX1 SIX4
SIX5 SKA1 SKA2 SKA3 SKAP2 SKI SKIC2 SKIC3 SKIC8 SKIDA1 SKIL SKOR2 SKP1 SKP2 SLAIN1 SLAIN2 SLBP SLC10A3 SLC10A7 SLC11A2 SLC12A2 SLC12A2-DT SLC12A4 SLC12A6 SLC12A8
SLC12A9 SLC15A4 SLC16A1 SLC16A10 SLC16A13 SLC16A3 SLC16A4 SLC16A5 SLC16A6 SLC16A7 SLC17A5 SLC19A1 SLC1A1 SLC1A4 SLC1A5 SLC20A1 SLC20A2 SLC22A23 SLC22A31 SLC22A4 SLC22A5 SLC24A1 SLC25A1 SLC25A10 SLC25A11
SLC25A12 SLC25A13 SLC25A15 SLC25A16 SLC25A19 SLC25A21 SLC25A22 SLC25A23 SLC25A25 SLC25A26 SLC25A28 SLC25A29 SLC25A3 SLC25A32 SLC25A33 SLC25A35 SLC25A36 SLC25A38 SLC25A39 SLC25A4 SLC25A40 SLC25A42 SLC25A44 SLC25A45 SLC25A46
SLC25A5 SLC25A5-AS1 SLC25A51 SLC25A6 SLC26A11 SLC27A1 SLC27A3 SLC27A4 SLC27A5 SLC29A1 SLC2A1 SLC2A1-DT SLC2A11 SLC2A13 SLC2A14 SLC2A4 SLC2A4RG SLC2A5 SLC2A6 SLC2A8 SLC2A9 SLC30A1 SLC30A5 SLC30A6 SLC30A6-DT
SLC30A7 SLC30A9 SLC31A1 SLC31A2 SLC33A1 SLC33A2 SLC35A1 SLC35A3 SLC35A4 SLC35A5 SLC35B2 SLC35B3 SLC35B4 SLC35C1 SLC35D2 SLC35D4 SLC35E1 SLC35E4 SLC35F2 SLC35F3 SLC35F5 SLC35F6 SLC35G1 SLC35H1 SLC36A1
SLC36A4 SLC37A3 SLC37A4 SLC38A1 SLC38A10 SLC38A12 SLC38A2 SLC38A4-AS1 SLC38A6 SLC38A7 SLC38A9 SLC39A1 SLC39A11 SLC39A13 SLC39A14 SLC39A3 SLC39A6 SLC39A7 SLC39A8 SLC39A9 SLC3A2 SLC40A1 SLC41A1 SLC41A3 SLC41A3-AS1
SLC43A1 SLC43A2 SLC43A3 SLC44A1 SLC44A2 SLC45A1 SLC45A3 SLC45A4 SLC46A1 SLC48A1 SLC49A4 SLC4A1AP SLC4A2 SLC4A7 SLC4A8 SLC4A8-AS1 SLC50A1 SLC52A2 SLC5A3 SLC5A6 SLC60A1 SLC66A1 SLC66A3 SLC67A1 SLC67A2
SLC68A1 SLC6A15 SLC6A17 SLC6A6 SLC71A2 SLC71A3P SLC75A1 SLC7A1 SLC7A5 SLC7A5P1 SLC7A6 SLC7A6OS SLC7A7 SLC8A2 SLC9A1 SLC9A3-OT1 SLC9A5 SLC9A6 SLC9A8 SLC9B2 SLC9D1 SLCO3A1 SLCO4A1 SLF1 SLF2
SLFN11 SLFN12 SLFN13 SLFN5 SLIRP SLIRP-OT1 SLK SLMAP SLTM SLU7 SLX4 SLX4IP SLX9 SMAD2 SMAD3 SMAD3-AS1 SMAD4 SMAD5 SMAD6 SMAD7 SMAGP SMAP1 SMAP2 SMARCA2 SMARCA5
SMARCAD1 SMARCAD1-DT SMARCAL1 SMARCC1 SMARCC2 SMARCD1 SMARCD2 SMARCD3 SMARCE1 SMC1A SMC1B SMC2 SMC3 SMC4 SMC5 SMC6 SMCHD1 SMCO4 SMCR8 SMG1 SMG1P1 SMG1P3 SMG1P5 SMG5 SMG6
SMG7 SMG7-AS1 SMG8 SMG9 SMIM1 SMIM10 SMIM12 SMIM13 SMIM14 SMIM14-DT SMIM15 SMIM19 SMIM2-AS1 SMIM20 SMIM30 SMIM7 SMKR1 SMPD1 SMPD2 SMPD3 SMPD4 SMPD4BP SMTN SMU1 SMUG1
SMURF1 SMURF2 SMYD2 SMYD3 SMYD4 SMYD5 SNAI1 SNAI2 SNAI3-AS1 SNAP23 SNAP25 SNAP25-AS1 SNAP29 SNAP47 SNAPC2 SNAPC4 SNAPC5 SNAPIN SNCB SND1 SNED1 SNF8 SNHG1 SNHG10 SNHG11
SNHG12 SNHG15 SNHG17 SNHG19 SNHG21 SNHG25 SNHG29 SNHG31 SNHG32 SNHG4 SNHG5 SNHG7 SNIP1 SNN SNORA16A SNORA48 SNORA50C SNORA71D SNORA78 SNORC SNORD101 SNORD104 SNORD118 SNORD12C SNORD15A
SNORD25 SNORD26 SNORD27 SNORD42B SNORD43 SNORD46 SNORD48 SNORD54 SNORD55 SNORD58A SNORD58B SNORD60 SNORD84 SNORD95 SNRK SNRNP200 SNRNP25 SNRNP35 SNRNP40 SNRNP48 SNRNP70 SNRPA SNRPA1 SNRPA1-DT SNRPB
SNRPC SNRPD1 SNRPD2 SNRPD3 SNRPE SNRPF SNRPF-DT SNRPG SNTA1 SNTB2 SNU13 SNX1 SNX10 SNX10-AS1 SNX11 SNX12 SNX13 SNX14 SNX15 SNX16 SNX17 SNX18 SNX19 SNX21 SNX22
SNX24 SNX25 SNX27 SNX30 SNX30-DT SNX33 SNX5 SNX8 SNX9 SOAT1 SOCS1 SOCS2 SOCS2-AS1 SOCS3 SOCS3-DT SOCS4 SOCS5 SOCS7 SOD1 SOD2 SORBS1 SORBS3 SORCS2 SORT1 SOS1
SOS2 SOWAHC SOX12 SOX13 SOX18 SOX2-OT SOX30 SOX6 SP1 SP110 SP140L SP2 SP3 SP4 SP5 SP7 SP8 SPAAR SPACA9 SPAG1 SPAG16 SPAG4 SPAG5 SPAG7 SPAG8
SPAG9 SPARC SPART SPART-AS1 SPAST SPATA13 SPATA2 SPATA20 SPATA33 SPATA4 SPATA41 SPATS2 SPC24 SPC25 SPCS1 SPCS2 SPCS3 SPECC1 SPECC1-DT SPECC1L SPECC1L-ADORA2A SPEF1 SPEF2 SPEN SPESP1
SPG11 SPG21 SPHK1 SPHK2 SPICE1 SPIDR SPIN1 SPINK13 SPINT1 SPIRE1 SPIRE2 SPNS1 SPOCK1 SPON2 SPOP SPOPL SPOUT1 SPPL2A SPPL2B SPPL3 SPRED1 SPRED2 SPRED3 SPRTN SPRY4
SPRYD4 SPRYD7 SPSB1 SPSB3 SPSB4 SPTAN1 SPTB SPTBN1 SPTBN4 SPTBN5 SPTLC1 SPTLC2 SPTY2D1 SQLE SQLE-DT SQOR SQSTM1 SRBD1 SRC SRCAP SRCAP-AS1 SRCIN1 SRD5A1 SRD5A3 SRD5A3-AS1
SREBF1 SREBF2 SREK1 SREK1IP1 SRF SRGAP1 SRGAP2 SRGAP2C SRGAP3 SRI SRM SRP14 SRP14-DT SRP19 SRP54 SRP68 SRP72 SRP9 SRPK1 SRPRA SRPRB SRPX2 SRR SRRD SRRM1
SRRM2 SRRM2-AS1 SRRM3 SRRM5 SRRT SRSF1 SRSF10 SRSF11 SRSF2 SRSF3 SRSF4 SRSF5 SRSF6 SRSF7 SRSF8 SRSF9 SRXN1 SS18 SS18L1 SS18L2 SSB SSBP1 SSBP2 SSBP3 SSBP4
SSC4D SSH1 SSNA1 SSR1 SSR3 SSR4P1 SSRP1 SSTR5 SSTR5-AS1 SSU72 SSU72-AS1 ST13 ST13P4 ST3GAL1 ST3GAL2 ST3GAL3 ST3GAL4 ST3GAL5 ST3GAL6 ST6GALNAC2 ST6GALNAC6 ST7-OT4 ST7L ST8SIA6 STAB1
STAG1 STAG1-DT STAG2 STAG3L3 STAG3L4 STAG3L5P STAM STAM-DT STAM2 STAMBP STAMBPL1 STAP2 STARD10 STARD3 STARD3NL STARD5 STARD6 STARD7 STARD8 STARD9 STAT1 STAT2 STAT3 STAT5B STAU1
STAU2 STC2 STEAP1 STEAP2 STEAP2-AS1 STIL STIM1 STIM2 STIM2-AS1 STIMATE STIMATE-MUSTN1 STIP1 STK11IP STK16 STK17A STK24 STK25 STK3 STK32B STK32C STK33 STK35 STK36 STK4 STK4-DT
STKLD1 STMN1 STMN3 STMP1 STN1 STOM STOML1 STPG1 STPG2 STRADA STRADB STRAP STRIP2 STRN STRN3 STRN4 STT3A STT3A-AS1 STT3B STUB1 STUB1-DT STUM STX11 STX12 STX16
STX16-NPEPL1 STX17 STX18 STX18-AS1 STX2 STX3 STX4 STX5 STX5-DT STXBP1 STXBP5 STXBP5L STXBP6 STYK1 STYX SUB1 SUCLA2 SUCLA2-AS1 SUCLG1 SUCLG2 SUCLG2-DT SUDS3 SUGCT SUGP1 SUGT1
SUGT1-DT SUGT1P1 SUGT1P4-STRA6LP SUGT1P4-STRA6LP-CCDC180 SULF2 SULT6B1 SUMO1 SUMO2 SUMO3 SUN1 SUN2 SUPT16H SUPT4H1 SUPT5H SUPT6H SUPT7L SUPV3L1 SURF4 SURF6 SUV39H2 SUZ12 SVBP SVIL SVIL-AS1 SVIP
SVOP SWSAP1 SWT1 SYAP1 SYBU SYCE2 SYCE3 SYCP2 SYDE1 SYDE2 SYF2 SYK SYMPK SYN1 SYN3 SYNC SYNCRIP SYNE1 SYNE2 SYNE3-AS1 SYNGAP1 SYNGR2 SYNGR3 SYNGR4 SYNJ2
SYNJ2BP SYNJ2BP-COX16 SYNM SYNPO SYNPO2 SYNRG SYP SYPL2 SYS1 SYS1-DBNDD2 SYT10 SYT17 SYT5 SYT7 SYTL1 SYTL2 SYVN1 SZRD1 SZT2 TAB1 TAB2 TACC1 TACC2 TACC3 TACO1
TADA1 TADA2A TADA2B TAF10 TAF11 TAF12 TAF15 TAF1A TAF1A-AS1 TAF1B TAF1C TAF1D TAF2 TAF3 TAF4 TAF4B TAF5L TAF6 TAF6L TAF8 TAF9 TAF9B TAFA2 TAFAZZIN TAGAP-AS1
TAGLN2 TAL1 TALDO1 TAMM41 TANGO2 TANGO6 TANK TAOK1 TAOK2 TAOK3 TAP1 TAP2 TAPT1 TAPT1-AS1 TARBP1 TARBP2 TARDBP TARID TARS1 TARS2 TAS1R1 TAS2R1 TASOR TASOR2 TASP1
TATDN1 TATDN2 TATDN3 TAX1BP1 TBC1D1 TBC1D10A TBC1D10B TBC1D13 TBC1D14 TBC1D15 TBC1D16 TBC1D17 TBC1D19 TBC1D2 TBC1D22A TBC1D22B TBC1D24 TBC1D25 TBC1D2B TBC1D30 TBC1D31 TBC1D4 TBC1D5 TBC1D8-AS1 TBC1D8B
TBC1D9 TBC1D9B TBCA TBCB TBCC TBCCD1 TBCD TBCEL TBK1 TBKBP1 TBL1X TBL1XR1 TBL2 TBL3 TBP TBPL1 TBR1 TBX1 TBX10 TBX3 TBX5 TBX5-AS1 TBX6 TBXAS1 TCAF1
TCAIM TCAM1P TCEA1 TCEA2 TCEAL8 TCEAL9 TCEANC TCEANC2 TCERG1 TCF12 TCF19 TCF24 TCF25 TCF3 TCF4 TCF7 TCF7L1 TCHP TCIRG1 TCOF1 TCP1 TCP11L1 TCP11L2 TCTA TCTN2
TCTN3 TDG TDO2 TDP1 TDP2 TDRD3 TDRD7 TDRKH TDRKH-AS1 TDRP TEAD1 TEAD2 TEAD4 TEC TECPR1 TECPR2 TECR TEDC1 TEDC2 TEF TEFM TEKT3 TELO2 TEN1 TEN1-CDK3
TENM3 TENM4-AS1 TENT4A TENT4B TENT5A TENT5B TENT5C TENT5C-DT TEPSIN TERF1 TERF2 TES TESK1 TESMIN TET3 TEX10 TEX14 TEX2 TEX22 TEX26-AS2 TEX261 TEX264 TEX30 TEX38 TEX9
TFAP2A TFAP4 TFB1M TFB2M TFCP2 TFDP1 TFDP2 TFE3 TFEB TFG TFIP11 TFIP11-DT TFPI2 TFPT TFR2 TFRC TGDS TGFA TGFB1 TGFB1I1 TGFB2 TGFB3 TGFBI TGFBR1 TGFBR2
TGFBR3 TGFBR3L TGIF1 TGOLN2 THADA THAP1 THAP10 THAP11 THAP12 THAP2 THAP3 THAP4 THAP5 THAP6 THAP7 THAP7-AS1 THAP8 THAP9 THAP9-AS1 THBS1 THBS3-AS1 THBS4 THBS4-AS1 THEM4 THEM6
THG1L THOC1 THOC3 THOC5 THOC6 THOC7 THOP1 THRA THRAP3 THSD4 THUMPD1 THUMPD2 THUMPD3 THUMPD3-AS1 THY1 THYN1 TIAL1 TIAM1 TICAM1 TICRR TIFA TIGAR TIGD1 TIGD2 TIGD3
TIGD5 TIGD7 TIMCC TIMM10 TIMM13 TIMM17A TIMM17B TIMM21 TIMM22 TIMM23 TIMM23B TIMM29 TIMM44 TIMM50 TIMM8A TIMM8B TIMM9 TIMP1 TIMP2 TINF2 TIPARP TIPE1 TIPIN TIRAP TIRAP-AS1
TJAP1 TJP1 TJP2 TJP3 TK1 TK2 TKFC TKT TLCD1 TLCD2 TLCD3A TLCD3B TLCD5 TLDC2 TLE1 TLE2 TLE3 TLE4 TLE5 TLK1 TLK2 TLL2 TLN1 TLN2 TLNRD1
TM2D1 TM2D2 TM2D3 TM4SF1 TM4SF1-AS1 TM4SF19-AS1 TM6SF1 TM7SF2 TM7SF3 TM9SF1 TM9SF2 TM9SF3 TM9SF4 TMA16 TMA7 TMBIM1 TMBIM4 TMBIM6 TMC1 TMC7 TMC8 TMCC1 TMCC1-DT TMCC2 TMCO1
TMCO4 TMCO5A TMCO6 TMED1 TMED2 TMED3 TMED4 TMED5 TMED7 TMED7-TICAM2 TMED8 TMED9 TMEFF2 TMEM101 TMEM102 TMEM105 TMEM106A TMEM106C TMEM107 TMEM109 TMEM109-DT TMEM11 TMEM11-DT TMEM115 TMEM116
TMEM117 TMEM120B TMEM121 TMEM121B TMEM123 TMEM123-DT TMEM126B TMEM127 TMEM128 TMEM129 TMEM131 TMEM131L TMEM132B TMEM132E-DT TMEM134 TMEM135 TMEM138 TMEM141 TMEM143 TMEM144 TMEM145 TMEM147 TMEM147-AS1 TMEM14A TMEM14B
TMEM14B-DT TMEM14C TMEM150A TMEM154 TMEM160 TMEM161B TMEM161B-DT TMEM164 TMEM165 TMEM167A TMEM170A TMEM170B TMEM175 TMEM177 TMEM179 TMEM179B TMEM18 TMEM181 TMEM182 TMEM183A TMEM184A TMEM184B TMEM184C TMEM186 TMEM187
TMEM191A TMEM191C TMEM198 TMEM198B TMEM200A TMEM200B TMEM201 TMEM203 TMEM205 TMEM208 TMEM209 TMEM217 TMEM218 TMEM219 TMEM220 TMEM220-AS1 TMEM222 TMEM223 TMEM230 TMEM231 TMEM237 TMEM243 TMEM245 TMEM248 TMEM25
TMEM250 TMEM253 TMEM254 TMEM255B TMEM256 TMEM258 TMEM259 TMEM260 TMEM263 TMEM263-DT TMEM266 TMEM267 TMEM268 TMEM272 TMEM30A-DT TMEM33 TMEM35B TMEM38A TMEM38B TMEM39A TMEM39B TMEM41A TMEM43 TMEM44 TMEM45A
TMEM47 TMEM50A TMEM51 TMEM51-AS1 TMEM52 TMEM53 TMEM54 TMEM59 TMEM60 TMEM62 TMEM63A TMEM63B TMEM64 TMEM65 TMEM67 TMEM69 TMEM70 TMEM71 TMEM79 TMEM80 TMEM82 TMEM87A TMEM87B TMEM9 TMEM91
TMEM94 TMEM97 TMEM9B TMF1 TMOD2 TMOD3 TMPO TMPO-AS1 TMPOP2 TMPPE TMSB10 TMSB15A TMTC1 TMTC3 TMTC4 TMUB1 TMUB2 TMX1 TMX2 TMX2-CTNND1 TMX3 TMX4 TNFAIP1 TNFAIP2 TNFAIP3
TNFAIP8 TNFRSF12A TNFRSF13C TNFRSF14 TNFRSF19 TNFRSF1A TNFRSF1B TNFRSF21 TNFRSF8 TNFSF12 TNFSF12-TNFSF13 TNFSF13B TNFSF9 TNIP1 TNIP2 TNK2 TNKS TNKS2 TNKS2-DT TNNC2 TNNT1 TNNT2 TNPO2 TNPO3 TNRC18
TNRC6A TNRC6B TNRC6C TNRC6C-AS1 TNS1 TNS2 TNS2-AS1 TNS3 TOB1 TOB1-AS1 TOB2 TOE1 TOGARAM1 TOLLIP TOLLIP-DT TOM1 TOM1L1 TOM1L2 TOMM20L TOMM22 TOMM34 TOMM40 TOMM40L TOMM5 TOMM6
TOMM7 TOMM70 TONSL TOP1 TOP1MT TOP2A TOP3A TOP3B TOP6BL TOPBP1 TOR1A TOR1AIP1 TOR1B TOR2A TOR3A TOR4A TOX4 TP53 TP53BP1 TP53BP2 TP53I13 TP53I3 TP53RK TP53TG1 TP53TG5
TP73 TPBG TPCN1 TPCN2 TPD52 TPD52L1 TPD52L2 TPGS1 TPGS2 TPI1 TPI1P2 TPM1 TPM2 TPM3 TPM4 TPMT TPP2 TPPP3 TPR TPRA1 TPRG1 TPRG1L TPRKB TPRN TPST1
TPST2 TPT1 TPTEP1 TPX2 TRA2A TRA2B TRABD2B TRAC TRADD TRAF2 TRAF3IP2 TRAF3IP2-AS1 TRAF4 TRAF6 TRAF7 TRAFD1 TRAIP TRAJ10 TRAJ7 TRAK1 TRAK2 TRAM1 TRAM2 TRAM2-AS1 TRAP1
TRAPPC1 TRAPPC10 TRAPPC12 TRAPPC13 TRAPPC14 TRAPPC2 TRAPPC2B TRAPPC2L TRAPPC3 TRAPPC4 TRAPPC5 TRAPPC6B TRAPPC9 TRAV13-2 TRCR1 TRD-AS1 TRDMT1 TREX1 TREX2 TRGV3 TRGV7 TRIAP1 TRIB1 TRIB2 TRIB3
TRIDDENT TRIM11 TRIM13 TRIM15 TRIM16 TRIM16L TRIM17 TRIM21 TRIM23 TRIM24 TRIM25 TRIM26 TRIM27 TRIM28 TRIM3 TRIM32 TRIM33 TRIM35 TRIM36 TRIM37 TRIM4 TRIM44 TRIM45 TRIM46 TRIM47
TRIM5 TRIM56 TRIM59 TRIM59-IFT80 TRIM62 TRIM65 TRIM68 TRIM71 TRIM8 TRIM9 TRIO TRIOBP TRIP10 TRIP11 TRIP12 TRIP13 TRIP4 TRIQK TRIR TRIT1 TRMO TRMT1 TRMT10A TRMT10C TRMT11
TRMT112 TRMT13 TRMT1L TRMT2A TRMT44 TRMT5 TRMT6 TRMT61B TRMU TRNAU1AP TRNT1 TROAP TRPA1 TRPC1 TRPC3 TRPC4AP TRPC6 TRPM3 TRPM6 TRPM7 TRPT1 TRPV3 TRUB2 TSACC TSC1
TSC2 TSC22D1 TSC22D1-AS1 TSC22D3 TSC22D4 TSEN15 TSEN2 TSEN34 TSEN54 TSG101 TSGA10 TSHR TSHZ1 TSKU TSKU-AS1 TSLIG1 TSLIG2 TSLIG3B TSLIG3C TSN TSNARE1 TSNAX TSNAX-DISC1 TSNAX-DT TSNAXIP1
TSPAN10 TSPAN12 TSPAN14 TSPAN17 TSPAN3 TSPAN33 TSPAN4 TSPAN5 TSPAN9 TSPEAR-AS1 TSPYL2 TSR1 TSR2 TSR3 TSSC4 TSSK3 TSSK6 TSTD2 TTBK2 TTC12 TTC12-DT TTC13 TTC16 TTC17 TTC19
TTC21A TTC21B TTC23 TTC23L TTC23L-AS1 TTC28 TTC3 TTC31 TTC32 TTC33 TTC36-AS1 TTC38 TTC39A TTC39B TTC4 TTC41P TTC5 TTC6 TTC7A TTC9 TTC9-DT TTC9C TTF1 TTF2 TTI1
TTK TTLL1 TTLL11 TTLL12 TTLL13 TTLL4 TTLL5 TTLL6 TTLL7 TTLL9 TTYH2 TTYH3 TUBA1B TUBA1C TUBA3FP TUBA4A TUBA8 TUBB TUBB2A TUBB2B TUBB3 TUBB4A TUBB4B TUBB6 TUBB8
TUBB8P1 TUBD1 TUBG1 TUBG2 TUBGCP2 TUBGCP3 TUBGCP4 TUBGCP5 TUBGCP6 TUFM TUFT1 TULP3 TULP4 TUSC1 TUSC2 TUSC3 TUT1 TUT4 TUT7 TVP23B TWF1 TWF2 TWF2-DT TWNK TWSG1-DT
TXLNA TXLNG TXN TXN2 TXNDC11 TXNDC12 TXNDC15 TXNDC16 TXNDC5 TXNDC9 TXNIP TXNL1 TXNL4A TXNL4B TXNRD1 TXNRD1-AS1 TXNRD2 TYK2 TYMP TYMS TYRO3 TYW1 TYW1B TYW5 TZMP1
U2AF1L4 U2AF2 U2SURP U2SURP-AS1 U47924.2 UACA UAP1 UAP1L1 UBA1 UBA2 UBA5 UBA52 UBAC1 UBAC2 UBAC2-AS1 UBALD1 UBAP1 UBAP2 UBAP2L UBASH3B UBB UBC UBE2A UBE2B UBE2C
UBE2D2 UBE2D3 UBE2D4 UBE2E1 UBE2E2 UBE2E2-DT UBE2E3 UBE2F UBE2F-SCLY UBE2G2 UBE2H UBE2I UBE2J2 UBE2L3 UBE2L5 UBE2L6 UBE2M UBE2N UBE2O UBE2Q1 UBE2Q2 UBE2R2 UBE2S UBE2T UBE2V1
UBE2V1P4 UBE2V2 UBE2W UBE2Z UBE3B UBE3C UBE3D UBE4A UBE4B UBFD1 UBIAD1 UBL3 UBL7 UBL7-DT UBN1 UBN2 UBP1 UBQLN1 UBQLN1-AS1 UBQLN4 UBR2 UBR4 UBR5 UBR7 UBTD1
UBTF UBXN1 UBXN11 UBXN2A UBXN2B UBXN4 UBXN6 UBXN7 UBXN7-AS1 UBXN8 UCHL3 UCHL5 UCK1 UCKL1 UCP2 UEVLD UFC1 UFD1 UFD1-AS1 UFM1 UFSP2 UGCG UGDH UGDH-AS1 UGGT1
UGGT2 UGP2 UGT8 UHMK1 UHRF1 UHRF2 UIMC1 ULBP1 ULBP2 ULBP3 ULK1 ULK3 ULK4 UMAD1 UMPS UNC119B UNC13B UNC13D UNC45A UNC50 UNC5B UNC79 UNC93B1 UNG UNK
UNKL UNKL-AS1 UPF1 UPF2 UPF3A UPF3B UPP2 UQCC1 UQCC2 UQCC3 UQCC6 UQCR10 UQCRB UQCRB-AS1 UQCRC1 UQCRC2 UQCRFS1-DT URB2 URGCP URGCP-MRPS24 URI1 URM1 UROD UROS USB1
USE1 USF2 USF3 USHBP1 USP10 USP11 USP12 USP13 USP14 USP15 USP2 USP2-AS1 USP20 USP21 USP22 USP24 USP25 USP27X USP28 USP3-AS1 USP30 USP31 USP32 USP33 USP34
USP34-DT USP35 USP36 USP37 USP38 USP38-DT USP39 USP4 USP40 USP42 USP44 USP45 USP46 USP46-DT USP48 USP49 USP54 USP6NL-AS1 USP7 USP8 USP9X USPL1 UTP11 UTP15 UTP18
UTP20 UTP23 UTP25 UTP3 UTP4 UTP6 UTS2B UVRAG UVSSA UXS1 UXT VAC14 VAMP3 VAMP4 VANGL2 VAPA VAPB VARS1 VARS2 VASH1 VASH2 Vault-3 VAV2 VAX2 VCAN
VCF1 VCF2 VCP VCPIP1 VCPKMT VDAC1 VDAC2 VDAC3 VEGFA VEGFB VEPH1 VESTAR VEZF1 VEZT VGF VGLL4 VHL VIM VIM-AS1 VIPAS39 VIPR1 VIRMA VIRMA-DT VKORC1 VMA12
VMA21 VMA22 VMAC VMP1 VOPP1 VPS11 VPS13A VPS13B VPS13B-DT VPS13D VPS16 VPS25 VPS26A VPS26B VPS26C VPS28 VPS29 VPS33A VPS33B VPS33B-DT VPS35 VPS35L VPS36 VPS37A VPS37B
VPS37C VPS37D VPS39 VPS41 VPS45 VPS4A VPS50 VPS51 VPS52 VPS53 VPS54 VPS72 VPS8 VPS9D1 VRK1 VRK3 VSIG10 VSIG10L VSIR VSTM4 VTA1 VTI1A VTI1B VTRNA1-2 VTRNA1-3
VTRNA2-1 VWA3B VWA5B2 VWA8 VXN WAC WAPL WAPL-DT WARS1 WARS2 WARS2-AS1 WAS WASF1 WASF2 WASH3P WASHC2A WASHC3 WASHC4 WASHC5 WASL WASL-DT WBP11 WBP2 WBP4 WDCP
WDFY1 WDFY2 WDFY3 WDFY3-AS2 WDHD1 WDPCP WDR1 WDR11 WDR11-DT WDR12 WDR18 WDR19 WDR24 WDR25 WDR26 WDR3 WDR31 WDR33 WDR36 WDR37 WDR38 WDR4 WDR41 WDR43 WDR45
WDR45B WDR46 WDR47 WDR48 WDR5 WDR53 WDR54 WDR59 WDR6 WDR62 WDR7 WDR70 WDR73 WDR74 WDR75 WDR76 WDR81 WDR82 WDR83 WDR83OS WDR89 WDR90 WDR91 WDR93 WDTC1
WEE1 WEE2-AS1 WFDC3 WFS1 WHR1 WHRN WIPF2 WIPI1 WIPI2 WIZ WLS WNK1 WNK2 WNT1 WNT10A WNT2B WNT5B WNT7B WRAP53 WRAP73 WRN WRNIP1 WSB1 WSB2 WT1
WT1-AS WTAP WWC2 WWC3 WWOX WWP1 WWTR1 WWTR1-AS1 XAB2 XBP1 XDH XIAP XIST XKR4-AS1 XKR9 XNDC1N XPA XPC XPNPEP1 XPNPEP3 XPO1 XPO4 XPO5 XPO6 XPOT
XPOTP1 XRCC1 XRCC2 XRCC3 XRCC4 XRCC5 XRCC6 XRRA1 XTBD1 XXYLT1 XYLB XYLT2 YAE1 YAE1-DT YAF2 YAP1 YARS1 YBEY YBX1 YBX3 YDJC YEATS4 YES1 YIF1A YIF1B
YIPF1 YIPF2 YIPF3 YIPF5 YIPF6 YJU2 YJU2B YKT6 YLPM1 YME1L1 YPEL1 YPEL3 YPEL3-DT YPEL5 YTHDC1 YTHDC2 YTHDF1 YTHDF2 YTHDF3 YWHAB YWHAE YWHAG YWHAH YWHAQ YWHAZ
YY1AP1 Y_RNA Z82214.1 Z82217.1 Z82244.2 Z93241.1 Z93930.2 Z94721.1 Z97653.1 Z98752.4 Z99572.1 Z99774.1 ZAR1L ZBBX ZBED1 ZBED11 ZBED3 ZBED3-AS1 ZBED4 ZBED5 ZBED5-AS1 ZBED6 ZBED8 ZBED8L ZBTB1
ZBTB10 ZBTB11 ZBTB12 ZBTB14 ZBTB17 ZBTB18 ZBTB20 ZBTB21 ZBTB22 ZBTB24 ZBTB25 ZBTB26 ZBTB3 ZBTB32 ZBTB33 ZBTB34 ZBTB35 ZBTB39 ZBTB4 ZBTB40 ZBTB42 ZBTB43 ZBTB44 ZBTB44-DT ZBTB45
ZBTB46 ZBTB5 ZBTB6 ZBTB7A ZBTB8B ZBTB9 ZC2HC1A ZC2HC1C ZC3H10 ZC3H11A ZC3H12A ZC3H12C ZC3H13 ZC3H14 ZC3H15 ZC3H18 ZC3H3 ZC3H4 ZC3H6 ZC3H7A ZC3H7B ZC3H8 ZC3HAV1 ZC3HC1 ZCCHC10
ZCCHC17 ZCCHC2 ZCCHC4 ZCCHC7 ZCCHC8 ZCCHC9 ZCRB1 ZCWPW1 ZCWPW2 ZDHHC1 ZDHHC12 ZDHHC13 ZDHHC14 ZDHHC16 ZDHHC17 ZDHHC18 ZDHHC2 ZDHHC20 ZDHHC21 ZDHHC24 ZDHHC4 ZDHHC5 ZDHHC6 ZDHHC7 ZDHHC8
ZDHHC8BP ZEB1 ZEB1-AS1 ZEB2 ZEB2-AS1 ZER1 ZFAND2A ZFAND2A-DT ZFAND2B ZFAND3 ZFAND3-DT ZFAND4 ZFAND6 ZFAS1 ZFC3H1 ZFHX2 ZFHX3-AS1 ZFP1 ZFP2 ZFP28 ZFP28-DT ZFP3 ZFP3-DT ZFP36 ZFP36L1
ZFP36L2 ZFP62 ZFP69 ZFP69B ZFP90 ZFP91 ZFPL1 ZFPM1 ZFR ZFTA ZFTRAF1 ZFX ZFX-AS1 ZFYVE1 ZFYVE16 ZFYVE19 ZFYVE21 ZFYVE26 ZFYVE27 ZFYVE28 ZFYVE9 ZGPAT ZGRF1 ZHX1 ZHX1-C8orf76
ZIC2 ZIC4 ZIK1 ZKSCAN1 ZKSCAN2 ZKSCAN2-DT ZKSCAN5 ZMAT2 ZMAT5 ZMIZ1 ZMIZ1-AS1 ZMIZ2 ZMPSTE24 ZMYM1 ZMYM2 ZMYM4 ZMYM5 ZMYM6 ZMYND10 ZMYND12 ZMYND19 ZNF10 ZNF101 ZNF106 ZNF107
ZNF112 ZNF12 ZNF134 ZNF136 ZNF138 ZNF140 ZNF141 ZNF142 ZNF143 ZNF143-AS1 ZNF148 ZNF16 ZNF165 ZNF169 ZNF17 ZNF174 ZNF175 ZNF18 ZNF180 ZNF181 ZNF184 ZNF185 ZNF19 ZNF195 ZNF2
ZNF200 ZNF202 ZNF205 ZNF207 ZNF212 ZNF213 ZNF213-AS1 ZNF214 ZNF215 ZNF217 ZNF219 ZNF22-AS1 ZNF221 ZNF222 ZNF223 ZNF224 ZNF227 ZNF229 ZNF23 ZNF232 ZNF232-AS1 ZNF239 ZNF248 ZNF25 ZNF25-DT
ZNF250 ZNF252P ZNF252P-AS1 ZNF253 ZNF254 ZNF256 ZNF260 ZNF263 ZNF266 ZNF268 ZNF273 ZNF274 ZNF276 ZNF280B ZNF280C ZNF280D ZNF282 ZNF283 ZNF284 ZNF285 ZNF287 ZNF292 ZNF3 ZNF30 ZNF300
ZNF302 ZNF304 ZNF311 ZNF316 ZNF317 ZNF318 ZNF319 ZNF32 ZNF321P ZNF324 ZNF324B ZNF326 ZNF329 ZNF331 ZNF333 ZNF335 ZNF337-AS1 ZNF33A ZNF33B ZNF34 ZNF341 ZNF341-AS1 ZNF343 ZNF345 ZNF346
ZNF354A ZNF354B ZNF354C ZNF358 ZNF365 ZNF367 ZNF37A ZNF384 ZNF385A ZNF385B ZNF391 ZNF394 ZNF395 ZNF397 ZNF398 ZNF407-AS1 ZNF408 ZNF41 ZNF410 ZNF414 ZNF416 ZNF417 ZNF418 ZNF419 ZNF420
ZNF425 ZNF426 ZNF426-DT ZNF43 ZNF431 ZNF432 ZNF438 ZNF44 ZNF440 ZNF441 ZNF442 ZNF443 ZNF444 ZNF445 ZNF45 ZNF451 ZNF454 ZNF460 ZNF460-AS1 ZNF461 ZNF467 ZNF470 ZNF470-DT ZNF473 ZNF48
ZNF483 ZNF484 ZNF487 ZNF490 ZNF491 ZNF493 ZNF497 ZNF500 ZNF501 ZNF502 ZNF506 ZNF507 ZNF510 ZNF511 ZNF511-PRAP1 ZNF513 ZNF514 ZNF518A ZNF518B ZNF521 ZNF524 ZNF526 ZNF529 ZNF529-AS1 ZNF530
ZNF536 ZNF542P ZNF543 ZNF544 ZNF546 ZNF547 ZNF548 ZNF549 ZNF550 ZNF551 ZNF554 ZNF557 ZNF558 ZNF559 ZNF559-ZNF177 ZNF560 ZNF561 ZNF561-AS1 ZNF564 ZNF567 ZNF568 ZNF569 ZNF56P ZNF57 ZNF570
ZNF573 ZNF574 ZNF575 ZNF576 ZNF577 ZNF578 ZNF580 ZNF581 ZNF582 ZNF582-DT ZNF583 ZNF584 ZNF585A ZNF585B ZNF586 ZNF587 ZNF587B ZNF589 ZNF592 ZNF594 ZNF594-DT ZNF596 ZNF600 ZNF605 ZNF607
ZNF608 ZNF609 ZNF610 ZNF611 ZNF614 ZNF615 ZNF619 ZNF623 ZNF625 ZNF627 ZNF628 ZNF629 ZNF638 ZNF639 ZNF644 ZNF646 ZNF649 ZNF649-AS1 ZNF652 ZNF652-AS1 ZNF653 ZNF655 ZNF658 ZNF66 ZNF664
ZNF665 ZNF667 ZNF667-AS1 ZNF668 ZNF670 ZNF670-ZNF695 ZNF672 ZNF675 ZNF680 ZNF681 ZNF682 ZNF687 ZNF687-AS1 ZNF688 ZNF689 ZNF69 ZNF691 ZNF691-DT ZNF695 ZNF696 ZNF697 ZNF699 ZNF70 ZNF700 ZNF701
ZNF703 ZNF706 ZNF708 ZNF71 ZNF710 ZNF713 ZNF714 ZNF717 ZNF718 ZNF721 ZNF724 ZNF726 ZNF730 ZNF732 ZNF736 ZNF737 ZNF738 ZNF74 ZNF746 ZNF749 ZNF75A ZNF75D ZNF76 ZNF764 ZNF765
ZNF766 ZNF767P ZNF768 ZNF77 ZNF770 ZNF771 ZNF772 ZNF773 ZNF775 ZNF776 ZNF778 ZNF780A ZNF782 ZNF783 ZNF784 ZNF785 ZNF786 ZNF787 ZNF789 ZNF79 ZNF790 ZNF790-AS1 ZNF792 ZNF799 ZNF8
ZNF8-DT ZNF8-ERVK3-1 ZNF800 ZNF805 ZNF808 ZNF816 ZNF816-ZNF321P ZNF818P ZNF821 ZNF823 ZNF827 ZNF83 ZNF830 ZNF833P ZNF836 ZNF837 ZNF839 ZNF84 ZNF84-DT ZNF841 ZNF843 ZNF844 ZNF845 ZNF850 ZNF850-DT
ZNF852 ZNF860 ZNF865 ZNF875 ZNF878 ZNF879 ZNF891 ZNF892 ZNF92 ZNF93 ZNFX1 ZNHIT1 ZNHIT6 ZNRD2 ZNRF1 ZNRF2 ZNRF3 ZNRF3-AS1 ZPBP2 ZRANB2 ZRANB2-DT ZRANB3 ZSCAN10 ZSCAN12 ZSCAN16-AS1
ZSCAN20 ZSCAN21 ZSCAN22 ZSCAN25 ZSCAN26 ZSCAN29 ZSCAN32 ZSCAN5A ZSCAN5A-AS1 ZSCAN9 ZSWIM1 ZSWIM2 ZSWIM6 ZSWIM7 ZSWIM8 ZSWIM9 ZUP1 ZW10 ZWILCH ZWINT ZXDC ZYG11A ZYG11B ZYX ZZEF1
ZZZ3

Factor: RB1 (RB transcriptional corepressor 1)
